Organism: Homo sapiens
Source: ChEA3 tissue library, lung
Content: genes co-expressed with the factor in samples of this tissue

Co-expressed genes (300):
RP11-367G18.2, CTC-425K20.1, DYNLL1P7, RPL21P42, CELP, THAP3, RPL21P66, GNAI3, RP11-648O15.1, TCEAL3, CLIC4P1, SPATS2, RP11-203F10.6, CTD-2550O8.5, RPS15AP11, RWDD4P1, BTBD10P1, RP11-23E10.4, SREK1IP1, CTD-3214H19.12, ZNF616, NUFIP1P1, IZUMO2, C12orf43, HVCN1,
RP11-737O24.3, FAM153CP, LYRM2, RCL1, CTC-539A10.7, RP1-99E18.2, PTGR2, AC004953.1, USP48, IPO7P2, HACE1, GRIK4, AC013399.3, PPEF1, RPL21P126, FMC1, EIF2AK2, DNAJC16, MRPL47, ACTR3, ZNF219, RP11-804M7.1, TIMM23B, AC073065.3, IZUMO1,
LRWD1, ZNF684, RGS22, OLAH, CFHR1, IRAK1BP1, ATF4P3, RFX4, EIF1AX, FADS6, NPM1P27, ANKRD11, TUBB2BP1, ZDHHC24, RPL21P67, CFAP184, SAMD10, ZNF567, MYL12A, MMP24OS, PPA2, TFB1M, DAND5, RP11-492M23.2, RPL15P3,
MTCO1P11, C8orf76, RP11-390M11.1, NDUFAF8, PDLIM4, NPY6RP, ATP5MF, TMCC1, ZNF490, CNOT4, RP11-506B6.7, RNF157, MTRF1, NACC2, PAFAH1B3, PIGH, KLK2, IPO5P1, GPR82, RPL32P3, CTD-2090I13.3, DPH1, IFT20, SCNM1, CTD-2301A4.3,
SLC4A8, C5AR2, TMEM17, COG7, KCNJ16, LGALS1, PI4KAP1, RPL21P131, ZNF814, UBE2A, FHIT, FUBP3, ARSK, LIAS, TARM1, RPL21P119, PBX1, RNF141, SCIMP, ZNF461, P2RX3, SPA17, LRRD1, MYH3, SRA1,
LBHD1, MRPS10, UEVLD, TASOR, TRMT10B, PPP3CB, CNOT10, RNF222, MRPS22, USP28, ZNF563, CTC-454I21.3, RP11-680E19.1, LA16C-431H6.6, GTF2IP7, MTCO3P21, TMEM191C, LDHBP1, THOC5, PGA3, CMB9-22P13.1, FTH1P4, USP9YP3, MICOS10, AC009302.2,
DHRS4, CCDC152, C8orf44, SNX22, CASQ1, GLB1L3, DPH6, INSYN1, TSEN54, ZNF876P, RABIF, RP11-294O2.1, ELFN1, NMUR1, TUBB2A, SHCBP1L, CNBD2, MRPS31P5, SLC35B1, UFC1, ZNF90, ZNF630, VHL, ASZ1, TUFM,
AC013474.4, ZNF200, PABPC1P11, COQ10B, ACYP2, SUN3, GEMIN6, HOGA1, TERF2, WDR89, NME6, PDIA3P1, ZNF610, P2RY11, RDH5, NPHS1, PSMC2, ACBD7, HOXB5, MTND2P12, CCDC167, CFAP68, ZCRB1, EXPH5, NPAT,
AIMP1, DZIP3, TBC1D7, ZNF620, MYL10, DNASE2, RP11-226E21.4, NDUFB2, PRR16, MRPL34, CASP6, FBXO43, KRABD4, HSP90AB7P, TMEM106A, UBBP4, ZDHHC14, CRLF3, LRRC19, ZNF135, ZNF526, ZNF394, HAP1, TRAPPC2B, ST8SIA4,
MRI1, DSTYK, UNGP1, GAL3ST4, NEK1, CYP2B6, NAIF1, IMMP1L, SRP14, ZSCAN12, GUSBP5, COPS7B, STING1, FTH1P23, HOOK2, SMAD9, IDNK, APOBEC3D, ZNF426, PDE7B, SWSAP1, PRORSD1P, P2RX6, KLHL26, RPAIN,
CMTM7, CHURC1-FNTB, SLC35G5, PHAX, ARSG, ZNF714, DYNLT2B, ABCD1, UBE2N, CLNK, CCDC198, C21orf91, FTLP10, CNOT7, LYAR, CCDC144CP, ZNF264, SMIM8, MRFAP1L1, PIP5K1C, P2RX4, DNASE1L3, AGBL1, AC005281.1, CRIPTO3,
CIMIP2A, RP1-60G11.1, TRIAP1P1, GS1-466O4.5, RP11-586K12.5, ELOCP14, ELOCP7, RP11-401E14.3, GNG5P5, CTD-2526L21.2, RP11-317O24.3, MRPS18BP1, MTCYBP6, FXYD6P3, BPY2DP, RP11-790L1.3, SLAMF6, RCSD1, RP11-344N17.13, RP11-1236K1.11, RP1-66C13.1, RP11-31A23.1, AC097463.2, RP11-586K12.7, RP4-655C5.7

Transcription factor: ZNF350 (zinc finger protein 350)
